omega-hydroxylase P450 pathway (GO:0097267)
Homo sapiens, miEAA, GO Annotations indirect mature

microRNAs (205):
hsa-let-7b-5p, hsa-miR-103a-3p, hsa-miR-107, hsa-miR-10b-3p, hsa-miR-1178-3p, hsa-miR-1200, hsa-miR-1231, hsa-miR-124-3p, hsa-miR-1270, hsa-miR-1277-5p, hsa-miR-128-3p, hsa-miR-1292-3p, hsa-miR-1293, hsa-miR-1302, hsa-miR-130b-3p, hsa-miR-141-3p, hsa-miR-143-3p, hsa-miR-145-5p, hsa-miR-1468-3p, hsa-miR-148a-5p, hsa-miR-148b-5p, hsa-miR-155-5p, hsa-miR-181a-2-3p, hsa-miR-187-5p, hsa-miR-190a-3p,
hsa-miR-192-3p, hsa-miR-196a-3p, hsa-miR-19a-3p, hsa-miR-19b-3p, hsa-miR-200a-3p, hsa-miR-200a-5p, hsa-miR-200b-3p, hsa-miR-200b-5p, hsa-miR-200c-3p, hsa-miR-200c-5p, hsa-miR-204-3p, hsa-miR-208a-5p, hsa-miR-208b-5p, hsa-miR-211-3p, hsa-miR-221-3p, hsa-miR-221-5p, hsa-miR-223-5p, hsa-miR-25-3p, hsa-miR-26b-5p, hsa-miR-27a-3p, hsa-miR-27b-3p, hsa-miR-296-3p, hsa-miR-29a-3p, hsa-miR-3074-5p, hsa-miR-3120-5p,
hsa-miR-3124-3p, hsa-miR-3127-5p, hsa-miR-3128, hsa-miR-3136-5p, hsa-miR-3148, hsa-miR-3154, hsa-miR-3157-3p, hsa-miR-3180-5p, hsa-miR-3185, hsa-miR-3191-5p, hsa-miR-3192-5p, hsa-miR-32-5p, hsa-miR-340-5p, hsa-miR-342-3p, hsa-miR-363-3p, hsa-miR-363-5p, hsa-miR-3662, hsa-miR-3664-5p, hsa-miR-3665, hsa-miR-367-3p, hsa-miR-3689d, hsa-miR-369-3p, hsa-miR-374a-5p, hsa-miR-374b-5p, hsa-miR-374c-5p,
hsa-miR-375-3p, hsa-miR-377-3p, hsa-miR-377-5p, hsa-miR-378a-5p, hsa-miR-3912-5p, hsa-miR-3924, hsa-miR-3976, hsa-miR-410-3p, hsa-miR-4252, hsa-miR-4270, hsa-miR-4279, hsa-miR-4288, hsa-miR-429, hsa-miR-4294, hsa-miR-4298, hsa-miR-4314, hsa-miR-4325, hsa-miR-4439, hsa-miR-4441, hsa-miR-4483, hsa-miR-4484, hsa-miR-4513, hsa-miR-4514, hsa-miR-452-5p, hsa-miR-4537,
hsa-miR-455-3p, hsa-miR-4646-5p, hsa-miR-4668-5p, hsa-miR-4676-3p, hsa-miR-4677-3p, hsa-miR-4679, hsa-miR-4680-5p, hsa-miR-4683, hsa-miR-4690-5p, hsa-miR-4692, hsa-miR-4711-3p, hsa-miR-4736, hsa-miR-4747-5p, hsa-miR-4768-5p, hsa-miR-4781-3p, hsa-miR-4793-3p, hsa-miR-488-3p, hsa-miR-497-3p, hsa-miR-5007-5p, hsa-miR-500a-5p, hsa-miR-501-3p, hsa-miR-501-5p, hsa-miR-5011-5p, hsa-miR-502-3p, hsa-miR-506-5p,
hsa-miR-508-5p, hsa-miR-510-3p, hsa-miR-511-3p, hsa-miR-511-5p, hsa-miR-513a-5p, hsa-miR-5186, hsa-miR-5195-3p, hsa-miR-5196-5p, hsa-miR-541-3p, hsa-miR-548aj-5p, hsa-miR-548an, hsa-miR-548aw, hsa-miR-548e-5p, hsa-miR-548f-5p, hsa-miR-548g-5p, hsa-miR-548x-5p, hsa-miR-5580-3p, hsa-miR-5692b, hsa-miR-5692c, hsa-miR-574-5p, hsa-miR-6086, hsa-miR-6134, hsa-miR-619-5p, hsa-miR-620, hsa-miR-627-3p,
hsa-miR-632, hsa-miR-6499-3p, hsa-miR-6506-5p, hsa-miR-6509-3p, hsa-miR-6512-3p, hsa-miR-6516-5p, hsa-miR-654-5p, hsa-miR-655-3p, hsa-miR-655-5p, hsa-miR-665, hsa-miR-6720-5p, hsa-miR-6745, hsa-miR-6748-5p, hsa-miR-6749-5p, hsa-miR-6754-5p, hsa-miR-6756-5p, hsa-miR-6757-5p, hsa-miR-6758-3p, hsa-miR-6760-3p, hsa-miR-6766-5p, hsa-miR-6768-3p, hsa-miR-6769a-5p, hsa-miR-6769b-5p, hsa-miR-6780b-3p, hsa-miR-6808-5p,
hsa-miR-6809-3p, hsa-miR-6830-3p, hsa-miR-6833-3p, hsa-miR-6849-3p, hsa-miR-6851-5p, hsa-miR-6855-3p, hsa-miR-6857-3p, hsa-miR-6867-5p, hsa-miR-6873-3p, hsa-miR-6874-3p, hsa-miR-6880-5p, hsa-miR-6885-3p, hsa-miR-6886-3p, hsa-miR-6888-3p, hsa-miR-6893-5p, hsa-miR-7152-5p, hsa-miR-7162-3p, hsa-miR-7515, hsa-miR-766-3p, hsa-miR-767-5p, hsa-miR-7703, hsa-miR-8073, hsa-miR-8084, hsa-miR-874-3p, hsa-miR-892c-3p,
hsa-miR-92a-3p, hsa-miR-92b-3p, hsa-miR-938, hsa-miR-940, hsa-miR-9500
